Organism: Candida albicans SC5314
Source: Gene Ontology annotations
Aspect: molecular function
Evidence codes: IBA biological aspect of ancestor

Genes annotated directly (1):
- SRO77 (putative Rab GTPase-binding protein): enables, IBA

GO term: myosin II binding
Binding to a class II myosin, any member of the class of 'conventional' double-headed myosins that includes muscle myosin.
Identifier: GO:0045159
Parent terms: is a myosin binding
